Compound: PIRACETAM
Species: Homo sapiens
Database: Probes & Drugs

Targets (7):
- GRIA4 (glutamate ionotropic receptor AMPA type subunit 4): allosteric modulator
- TSHR (thyroid stimulating hormone receptor): biochemical pActivity 4.5
- GRIA2 (glutamate ionotropic receptor AMPA type subunit 2): allosteric modulator
- HSF1 (heat shock transcription factor 1): cellular pActivity 4.1
- AMPC: biochemical pActivity 5.8
- GRIA3 (glutamate ionotropic receptor AMPA type subunit 3): allosteric modulator
- GRIA1 (glutamate ionotropic receptor AMPA type subunit 1): allosteric modulator
